microRNA set: GO0051090 regulation of sequence specific dna binding transcription factor activity
Species: Rattus norvegicus
Database: miEAA, miRWalk GO mature

microRNAs (5):
rno-let-7a-5p, rno-let-7d-5p, rno-let-7e, rno-let-7e-5p, rno-miR-494-3p
